GO term: regulation of response to endoplasmic reticulum stress
Species: Saccharomyces cerevisiae S288C
Database: Gene Ontology annotations
Description: Any process that modulates the frequency, rate or extent of response to endoplasmic reticulum stress.
Identifier: GO:1905897
Synonyms: regulation of cellular response to endoplasmic reticulum stress; regulation of ER stress response; regulation of response to ER stress
Parent terms: is a regulation of cellular response to stress
Regulates: regulates response to endoplasmic reticulum stress
Child terms with annotated genes: regulation of endoplasmic reticulum unfolded protein response (17); negative regulation of response to endoplasmic reticulum stress (5); regulation of ERAD pathway (1); positive regulation of response to endoplasmic reticulum stress (5)
Aspect: biological process
Evidence codes: IMP mutant phenotype

Genes annotated directly (1):
- GAS1 (1,3-beta-glucanosyltransferase GAS1): involved in, IMP PMID:31275960

Further genes annotated to more specific terms (18):
DCR2, ISW1, KIN1, KIN2, MNL1, PDI1, PMT1, PMT2, PMT3, PMT4, PMT5, PTC2, SKN7, TIF4631, UBP6, VPS35, YAP1, YPT1
